Organism: Homo sapiens
Source: ChEA3 tissue library, innate immunity
Content: genes co-expressed with the factor in samples of this tissue

Co-expressed genes (300):
P2RX5-TAX1BP3, DGKG, FTLP10, TTN, RP11-1277A3.2, DCHS2, SLC10A1, SAXO2, FCRL3, RPL7P41, SLC30A2, ZNF876P, ALKBH4, TINAGL1, RP11-294O2.1, RPL7L1P10, IGKV3-20, TRBJ2-7, ARL17A, DBNL, ACOXL, METTL23, CSNK1A1P1, AP003068.18, ZNF619,
GPR4, RP11-17M15.2, AC107081.1, BTBD7P1, ALG6, CTD-2545M3.6, SPATA2P1, MTND4LP30, AP1G2, PIAS4, DFFB, IGKJ2, CCDC198, LINC01347, IGKC, MS4A1, LCAT, PCDHGA1, PLG, SPDYE18, GGNBP1, CHP2, SLC19A4P, BHMT, PCDHGB1,
CORIN, BORCS6, FAM209B, PIDD1, TTPA, LPIN3, DENND1C, PHB1P6, RP11-577H5.1, NUTM2B, ADAM28, TRNT1, AC129492.1, RP11-507M3.1, ANGPT2, TLR10, RIMKLBP1, FANCD2P2, RP11-2I17.1, NAPSA, DUX4, IHO1, RP11-428G5.7, IGFL4, AC002310.11,
GPR83, HOATZ, H2BC19P, NT5C1B, AL008723.1, RTL10, THADA, DCDC1, IDSP1, RP11-432M8.2, RPL21P120, ALKBH6, ASIC5, RP11-655M14.14, IGHJ3P, RP4-758J24.4, IGKV2-29, OR7E21P, RFPL4AP6, RP11-98L12.2, ZC3H10, BUB1P1, MYCLP2, GS1-388B5.6, AC091813.2,
IGHV2-70, RP11-627D16.2, RP11-347H15.3, DYNLL1P4, PTP4A1P3, TRBVA, PRY2, PRY, LPO, PLEKHG7, PHB1P15, PMS2P11, LRRC77P, ADAM18, NBR2, AC000041.10, GNAT3, HHIP, TMPRSS12, RP11-321E2.2, TUBB8P1, ORAI2, TRBJ2-6, RP11-730B22.1, CES1P2,
RP11-217O12.1, IGHG1, TMPRSS11B, ATP5MC1P3, RP11-241F15.3, LRRC37A9P, AC016712.1, TUBA4B, RFPL2, RP11-1036F1.1, ZNF574, RP11-274B21.1, RP11-432M8.5, AC074019.2, AQP11, RBM23, SLIRP-OT1, WNT16, WDR72, SNAP29, BANF1P3, RINL, RP13-198D9.4, AOPEP, TMUB2,
LCN8, ELAC1, XKR5, CLMB, AC004980.8, WDCP, GLE1, OR4F13P, RPL7P21, RP11-52I18.1, AC006987.4, TRMT61B, DOCK8-AS1, ELMOD3, GSTT4, FAM106A, NOG, RP1L1, NOX5, CCDC192, LINC00431, ZNF570, ZNF76, CH17-264B6.4, SLC22A14,
ADAM5, NKIRAS1, SYCP2, PLIN5, RPL9P25, DUX4L17, RPS2P45, MAF1, PNLIPP1, ZNF81, GDPD4, ZCCHC9, PXK, LRRC18, LRWD1, AC009413.2, P2RX5, ABHD11, TYK2, LHFPL5, TERB1, AC004980.9, ZNF296, G2E3, FAM209A,
SPATA21, SP140, SLC22A2, RP11-809N15.3, SLC9B1, RP3-337H4.6, CD37, TAMM41, P2RX6, TRBJ2-2P, RDH16, RP3-449O17.1, BCRP2, DUX4L26, PDE7B, AGMO, SLC22A25, PCDHGB2, ACTR5, RP11-58E21.1, ZNHIT2, RP11-2J18.1, DAPK2, AP1M2, PPP5D1P,
RP11-927P21.7, ZNF321P, ANKLE1, SRARP, RP11-277P12.6, ZNF691, C1orf35, TCEANC, DNAJC30, SFXN2, RP11-254B13.4, CLEC2D, AKAP19, PSMD10P2, RNF25, RP11-181C21.4, CNTNAP5, IGHM, RP1-223H12.5, PIGHP1, TSPAN31, RERG, AC010287.1, C16orf89, NCMAP,
TBC1D25, MS4A10, LEO1, CCDC141, DNAJB12, C1orf87, AC092933.4, AC027124.3, RP11-177B4.1, CD79A, CCN6, AL078584.1, MDS2, TPI1P2, RP11-97I14.1, AC004022.7, BNIPL, ADAM29, RP11-111A24.1, ABHD17AP7, LMNTD1, BNIP3P31, SSX7, DEFA7P, CTD-2526A2.5,
CTD-2144E22.11, RP4-710L4.2, USP28, RP11-373F14.2, TRIM60P9Y, RPS29P26, AC087651.1, CNTRL, DAZ3, RP11-265D19.8, RP5-1014O16.9, RP11-472F19.1, PRAMEF11, RP11-183E24.1, PGBD2, OR6C73P, RP11-726G23.11, RP11-313P13.4, AC007967.3, RP13-213K19.1, AC007967.4, RP11-125O5.2, RP11-366N18.5, TAAR7P, TSPY25P

Transcription factor: ZNF747 (zinc finger protein 747)
